hacat
Homo sapiens, Harmonizome dataset GeneRIF Biological Term Annotations

Set type: biological term
Association: gene-biological term associations from literature-supported statements describing functions of genes
Measurement: association by literature curation

Genes (135):
- AHR (aryl hydrocarbon receptor)
- AIRE (autoimmune regulator)
- AKT1 (AKT serine/threonine kinase 1)
- ALOX12 (arachidonate 12-lipoxygenase, 12S type)
- ALOX15 (arachidonate 15-lipoxygenase)
- AQP3 (aquaporin 3 (Gill blood group))
- BAD (BCL2 associated agonist of cell death)
- BCL2 (BCL2 apoptosis regulator)
- BCL2L1 (BCL2 like 1)
- CAMP (cathelicidin antimicrobial peptide)
- CAPN1 (calpain 1)
- CASP3 (caspase 3)
- CASP7 (caspase 7)
- CASP9 (caspase 9)
- CCL17 (C-C motif chemokine ligand 17)
- CCL22 (C-C motif chemokine ligand 22)
- CCND1 (cyclin D1)
- CDK6 (cyclin dependent kinase 6)
- CDKN1A (cyclin dependent kinase inhibitor 1A)
- CDKN1C (cyclin dependent kinase inhibitor 1C)
- CDKN2A (cyclin dependent kinase inhibitor 2A)
- CHRM3 (cholinergic receptor muscarinic 3)
- CLEC7A (C-type lectin domain containing 7A)
- CLU (clusterin)
- COL1A1 (collagen type I alpha 1 chain)
- COL7A1 (collagen type VII alpha 1 chain)
- COMT (catechol-O-methyltransferase)
- CXCL10 (C-X-C motif chemokine ligand 10)
- CXCL8 (C-X-C motif chemokine ligand 8)
- CYP1A1 (cytochrome P450 family 1 subfamily A member 1)
- CYP1B1 (cytochrome P450 family 1 subfamily B member 1)
- CYP24A1 (cytochrome P450 family 24 subfamily A member 1)
- CYP4F11 (cytochrome P450 family 4 subfamily F member 11)
- DEFB4A (defensin beta 4A)
- DSG3 (desmoglein 3)
- DSP (desmoplakin)
- EGF (epidermal growth factor)
- EGFR (epidermal growth factor receptor)
- EGR1 (early growth response 1)
- ELANE (elastase, neutrophil expressed)
- ERBB2 (erb-b2 receptor tyrosine kinase 2)
- F2RL1 (F2R like trypsin receptor 1)
- FAS (Fas cell surface death receptor)
- FASLG (Fas ligand)
- FGFR2 (fibroblast growth factor receptor 2)
- FOS (Fos proto-oncogene, AP-1 transcription factor subunit)
- FUT4 (fucosyltransferase 4)
- GAB1 (GRB2 associated binding protein 1)
- GAB2 (GRB2 associated binding protein 2)
- GSTP1 (glutathione S-transferase pi 1)
- HBEGF (heparin binding EGF like growth factor)
- HDAC1 (histone deacetylase 1)
- HIF1A (hypoxia inducible factor 1 subunit alpha)
- HMGB1 (high mobility group box 1)
- HRH4 (histamine receptor H4)
- HSF1 (heat shock transcription factor 1)
- HSPA4 (heat shock protein family A (Hsp70) member 4)
- IDH1 (isocitrate dehydrogenase (NADP(+)) 1)
- IFNG (interferon gamma)
- IGF2 (insulin like growth factor 2)
- IL13 (interleukin 13)
- IL15 (interleukin 15)
- IL17A (interleukin 17A)
- IL18 (interleukin 18)
- IL1B (interleukin 1 beta)
- IL4 (interleukin 4)
- IL6 (interleukin 6)
- ITGB1 (integrin subunit beta 1)
- IVL (involucrin)
- KCNK9 (potassium two pore domain channel subfamily K member 9)
- KCNN4 (potassium calcium-activated channel subfamily N member 4)
- KDR (kinase insert domain receptor)
- KRT1 (keratin 1)
- KRT10 (keratin 10)
- KRT17 (keratin 17)
- LAMA5 (laminin subunit alpha 5)
- MAP3K10 (mitogen-activated protein kinase kinase kinase 10)
- MAP3K4 (mitogen-activated protein kinase kinase kinase 4)
- MAPK1 (mitogen-activated protein kinase 1)
- MAPK14 (mitogen-activated protein kinase 14)
- MAPK3 (mitogen-activated protein kinase 3)
- MC1R (melanocortin 1 receptor)
- MCL1 (MCL1 apoptosis regulator, BCL2 family member)
- MIR23A (microRNA 23a)
- MIR4516 (microRNA 4516)
- MIRLET7C (microRNA let-7c)
- MMP1 (matrix metallopeptidase 1)
- MMP14 (matrix metallopeptidase 14)
- MMP9 (matrix metallopeptidase 9)
- NFE2L2 (NFE2 like bZIP transcription factor 2)
- NFKB1 (nuclear factor kappa B subunit 1)
- NOS2 (nitric oxide synthase 2)
- NRP1 (neuropilin 1)
- ORAI1 (ORAI calcium release-activated calcium modulator 1)
- P2RY11 (purinergic receptor P2Y11)
- PHB1 (prohibitin 1)
- PIK3CA (phosphatidylinositol-4,5-bisphosphate 3-kinase catalytic subunit alpha)
- PLD1 (phospholipase D1)
- POMC (proopiomelanocortin)
- PPARD (peroxisome proliferator activated receptor delta)
- PRINS (psoriasis associated non-protein coding RNA induced by stress)
- PRKCA (protein kinase C alpha)
- PSIP1 (PC4 and SRSF1 interacting protein 1)
- PTGS2 (prostaglandin-endoperoxide synthase 2)
- REST (RE1 silencing transcription factor)
- RHBDL2 (rhomboid like 2)
- RPS6KA5 (ribosomal protein S6 kinase A5)
- RXRA (retinoid X receptor alpha)
- S100A8 (S100 calcium binding protein A8)
- S100A9 (S100 calcium binding protein A9)
- SEMA3A (semaphorin 3A)
- SERPINF1 (serpin family F member 1)
- SIVA1 (SIVA1 apoptosis inducing factor)
- SMAD2 (SMAD family member 2)
- SMAD3 (SMAD family member 3)
- SORBS2 (sorbin and SH3 domain containing 2)
- SORBS3 (sorbin and SH3 domain containing 3)
- SP1 (Sp1 transcription factor)
- STAT3 (signal transducer and activator of transcription 3)
- STIM1 (stromal interaction molecule 1)
- TERT (telomerase reverse transcriptase)
- TFAP2A (transcription factor AP-2 alpha)
- TGFB1 (transforming growth factor beta 1)
- THBD (thrombomodulin)
- TLR2 (toll like receptor 2)
- TLR4 (toll like receptor 4)
- TNF (tumor necrosis factor)
- TNFRSF10A (TNF receptor superfamily member 10a)
- TNFSF10 (TNF superfamily member 10)
- TP53 (tumor protein p53)
- TRPV1 (transient receptor potential cation channel subfamily V member 1)
- UBE2N (ubiquitin conjugating enzyme E2 N)
- VDR (vitamin D receptor)
- VEGFA (vascular endothelial growth factor A)
- VHL (von Hippel-Lindau tumor suppressor)
